DACTINOMYCIN
Homo sapiens, DSigDB

Evidence: PubChem bioassay activity

Targets (17):
- ALOX15 (arachidonate 15-lipoxygenase): Potency 12.5893 uM
- AR (androgen receptor): Potency 0.001 uM; Potency 0.0042 uM; AR Potency (uM) 0.00748408 uM; AR Potency (uM) 0.0149601 uM
- CYP19A1 (cytochrome P450 family 19 subfamily A member 1): Potency 0.0017 uM; Potency 0.0944 uM
- EHMT2 (euchromatic histone lysine methyltransferase 2): Potency 11.2202 uM
- ESR1 (estrogen receptor 1): Ratio Potency (uM) 0.00408554 uM; Potency 0.0106 uM; ER Potency (uM) 0.0133088 uM; Potency 0.0134 uM
- GAPDH (glyceraldehyde-3-phosphate dehydrogenase)
- HTT (huntingtin): Potency 0.0316 uM
- NR1H4 (nuclear receptor subfamily 1 group H member 4)
- NR3C1 (nuclear receptor subfamily 3 group C member 1): Potency 0.1122 uM; Potency 0.1259 uM; Potency 0.1345 uM
- NRP2 (neuropilin 2)
- PPARD (peroxisome proliferator activated receptor delta): Potency 0.0017 uM; Potency 0.0119 uM
- PPARG (peroxisome proliferator activated receptor gamma)
- RAD51 (RAD51 recombinase): Mean IC50 32.1 uM
- RXRA (retinoid X receptor alpha): Potency 0.0141 uM; Potency 0.0316 uM
- TDP1 (tyrosyl-DNA phosphodiesterase 1): Potency 0.006 uM; Potency 0.0067 uM
- THRB (thyroid hormone receptor beta): Potency 0.0501 uM
- VDR (vitamin D receptor): Potency 44.6684 uM
